Organism: Bos taurus
Source: Gene Ontology annotations
Aspect: biological process
Evidence codes: IBA biological aspect of ancestor; IEA electronic annotation

Genes annotated directly (1):
- CD74 (CD74 molecule): involved in, IBA; IEA

Genes annotated directly: involved in, IEA (9):
- SIRT1 (sirtuin 1)
- PSMD10 (proteasome 26S subunit, non-ATPase 10)
- SNAI2 (snail family transcriptional repressor 2)
- MDM2 (MDM2 proto-oncogene)
- KDM1A (lysine demethylase 1A)
- CD44 (CD44 molecule)
- MARCHF7 (membrane associated ring-CH-type finger 7)
- SNAI1 (snail family transcriptional repressor 1)
- TWIST1 (twist family bHLH transcription factor 1)

GO term: negative regulation of DNA damage response, signal transduction by p53 class mediator
Any process that stops, prevents, or reduces the frequency, rate or extent of the cascade of processes induced by the cell cycle regulator phosphoprotein p53, or an equivalent protein, in response to the detection of DNA damage.
Identifier: GO:0043518
Synonyms: down regulation of DNA damage response, signal transduction by p53 class mediator; down-regulation of DNA damage response, signal transduction by p53 class mediator; downregulation of DNA damage response, signal transduction by p53 class mediator; negative regulation of p53 induced by DNA damage response
Parent terms: is a regulation of DNA damage response, signal transduction by p53 class mediator; is a negative regulation of signal transduction by p53 class mediator
Regulates: negatively regulates DNA damage response, signal transduction by p53 class mediator
